Organism: Drosophila melanogaster
Source: Alliance of Genome Resources curated wild-type expression

Genes expressed here (1):
- Con (Connectin): (embryonic stage, protein expression) PMID:1505024; (embryonic stage, transcript expression) PMID:1505024

Structure: muscle cell of abdominal 7 lateral oblique muscle 1
Any muscle cell (FBbt:00005074) that is part of some abdominal 7 lateral oblique muscle 1 (FBbt:00058728).
Identifier: FBbt:00000925
Synonyms: A7 LO1 cell
Parent terms: is a muscle cell of A1-7 lateral oblique muscle 1; is a abdominal 7 oblique muscle cell; part of abdominal 7 lateral oblique muscle 1
